Organism: Homo sapiens
Source: Harmonizome dataset COSMIC Cell Line Gene CNV Profiles
Set type: cell line
Association: gene-cell line associations by copy number variation of gene across cell lines
Measurement: copy number variation by microarray

Low copy number (38):
- SST (somatostatin)
- BCL6 (BCL6 transcription repressor)
- LOC100131635 (hCG1645011-like)
- RTP2 (receptor transporter protein 2)
- GTSE1 (G2 and S-phase expressed 1)
- GTSE1-DT (GTSE1 divergent transcript)
- TRMU (tRNA mitochondrial 2-thiouridylase)
- TPRG1 (tumor protein p63 regulated 1)
- LPP-AS2 (LPP antisense RNA 2)
- FLJ42393 (uncharacterized LOC401105)
- TP63 (tumor protein p63)
- TPRG1-AS2 (TPRG1 antisense RNA 2)
- CLDN1 (claudin 1)
- MIR944 (microRNA 944)
- P3H2 (prolyl 3-hydroxylase 2)
- CLDN16 (claudin 16)
- IL1RAP (interleukin 1 receptor accessory protein)
- TMEM207 (transmembrane protein 207)
- SNAR-I (small NF90 (ILF3) associated RNA I)
- GMNC (geminin coiled-coil domain containing)
- OSTN (osteocrin)
- UTS2B (urotensin 2B)
- PYDC2 (pyrin domain containing 2)
- CCDC50 (coiled-coil domain containing 50)
- PPARA (peroxisome proliferator activated receptor alpha)
- PKDREJ (polycystin family receptor for egg jelly)
- CELSR1 (cadherin EGF LAG seven-pass G-type receptor 1)
- CDPF1 (cysteine rich DPF motif domain containing 1)
- TTC38 (tetratricopeptide repeat domain 38)
- LPP (LIM domain containing preferred translocation partner in lipoma)
- LOC100288814
- WWC3 (WWC family member 3)
- CLCN4 (Cl-/H+ antiporter 4)
- TBL1X (transducin beta like 1 X-linked)
- SHROOM2 (shroom family member 2)
- GPR143 (G protein-coupled receptor 143)
- SPATA31A6 (SPATA31 subfamily A member 6)
- CNTNAP3B (contactin associated protein family member 3B)

Gene set: EMC-BAC-1
cell line derived from -666 (Catalogue of Somatic Mutations In Cancer)
